Polyspilota aeruginosa: curated Gene Ontology annotations
Source: UniProt-GOA
Evidence codes: ISS sequence or structural similarity

extracellular region (cellular component, GO:0005576)
- P86678 (Periviscerokinin-1): located in, ISS
- P86667 (Periviscerokinin-2): located in, ISS
